Organism: Drosophila melanogaster
Source: FlyEnrichr library GO Biological Process GeneRIF Predicted zscore
Set type: genes predicted for the term from their co-expression with genes already linked to it

Genes (76):
- ALiX (ALG-2 interacting protein X)
- AMPKalpha (AMP-activated protein kinase alpha subunit)
- amx (almondex)
- Atg7 (Autophagy-related 7)
- AttA (Attacin-A)
- boss (bride of sevenless)
- bs (blistered)
- Ca-alpha1D (Ca[2+]-channel protein alpha[[1]] subunit D)
- cac (cacophony)
- CanA1 (Calcineurin A1)
- cathD (cathepsin D)
- CecB (Cecropin B)
- cer (crammer)
- CHMP2B (Charged multivesicular body protein 2b)
- DCTN1-p150 (Dynactin 1, p150 subunit)
- dnr1 (defense repressor 1)
- DptA (Diptericin A)
- Dredd (Death related ced-3/Nedd2-like caspase)
- Drice (Death related ICE-like caspase)
- Dro (Drosocin)
- Dronc (Death regulator Nedd2-like caspase)
- edin (elevated during infection)
- flfl (falafel)
- Gadd45 (Growth arrest and DNA damage-inducible 45)
- GEFmeso (Guanine nucleotide exchange factor in mesoderm)
- GluClalpha (Glutamate-gated chloride channel subunit alpha)
- Gos28 (Golgi SNARE, 28 kDa)
- hppy (happyhour)
- Idgf1 (Imaginal disc growth factor 1)
- Idgf6 (Imaginal disc growth factor 6)
- Ir84a (Ionotropic receptor 84a)
- Letm1 (Leucine zipper and EF-hand containing transmembrane protein 1)
- LIMK1 (LIM domain kinase 1)
- Lip4 (Lipase 4)
- loj (logjam)
- mon2 (monensin sensitivity 2)
- na (narrow abdomen)
- NaCP60E (Na channel protein 60E)
- Nmdar1 (NMDA receptor 1)
- nompC (no mechanoreceptor potential C)
- Or49a (Odorant receptor 49a)
- oxt (peptide O-xylosyltransferase)
- p53 (p53)
- pasha (partner of drosha)
- PGRP-LB (Peptidoglycan recognition protein LB)
- PGRP-LC (Peptidoglycan recognition protein LC)
- PGRP-LF (Peptidoglycan recognition protein LF)
- PGRP-SD (Peptidoglycan recognition protein SD)
- Piezo (piezo)
- Rab1 (Rab1)
- ras (raspberry)
- RhoGAP100F (Rho GTPase activating protein at 100F)
- RyR (Ryanodine receptor)
- sca (scabrous)
- shrb (shrub)
- sli (slit)
- slo (slowpoke)
- Spn42Da (Serpin 42Da)
- Spt5 (Spt5)
- Srrm1 (Serine-arginine repetitive matrix 1)
- stac (staccato)
- stck (steamer duck)
- su(Hw) (suppressor of Hairy wing)
- Syb (Synaptobrevin)
- syd (sunday driver)
- Syx13 (Syntaxin 13)
- Tig (Tiggrin)
- Torsin (torsin)
- trbl (tribbles)
- unc80 (uncoordinated 80)
- upd3 (unpaired 3)
- Vav (Vav guanine nucleotide exchange factor)
- Vps2 (Vacuolar protein sorting 2)
- wol (wollknaeuel)
- Wwox (WW domain containing oxidoreductase)
- zip (zipper)

Gene set: defense response to Gram-negative bacterium (GO:0050829)
